Set: gastric tubular adenocarcinoma
Species: Homo sapiens
Database: Harmonizome dataset DISEASES Text-mining Gene-Disease Association Evidence Scores
Set type: disease
Association: gene-disease associations from automated text-mining of biomedical literature
Measurement: association by text-mining

Genes (13):
- MUC2 (mucin 2, oligomeric mucus/gel-forming)
- MUC6 (mucin 6, oligomeric mucus/gel-forming (gene/pseudogene))
- CHGA (chromogranin A)
- GLI1 (GLI family zinc finger 1)
- KRT8 (keratin 8)
- CDX2 (caudal type homeobox 2)
- SHH (sonic hedgehog signaling molecule)
- MUC5B (mucin 5B, oligomeric mucus/gel-forming)
- KRT20 (keratin 20)
- MUC1 (mucin 1, cell surface associated)
- KRT7 (keratin 7)
- MBP (myelin basic protein)
- SYP (synaptophysin)
